Compound: YAP-TEAD-IN-2
Species: Homo sapiens
Database: Probes & Drugs

Targets (4):
- TEAD3 (TEA domain transcription factor 3): biochemical pActivity 7.56
- TEAD2 (TEA domain transcription factor 2): biochemical pActivity 7.33
- TEAD4 (TEA domain transcription factor 4): biochemical pActivity 7.83
- TEAD1 (TEA domain transcription factor 1): biochemical pActivity 8.6
